Factor: ZBTB48 (zinc finger and BTB domain containing 48)
Organism: Homo sapiens
Source: GTRD 20.06 (part 1 of 7)
Method: at least one ChIP-seq meta-cluster of the factor in the promoter, -1000 to +100 bp from the transcription start site

Bound genes (19816):
GLUD1P2 WWC1 SHISA4 ENSG00000240063 SACS-AS1 COA4 FHL2 SOCS4 SLC9A4 FBXL20 AC121761.2 RN7SL198P TXNRD3 SIDT1 NCKIPSD SMARCA2 KRT7-AS PARP10 LSM14A SEMA6D TMEM167B-DT ENSG00000215177 AC023302.1 SCNN1G ACOT8
XPNPEP1 AC098614.1 AC007405.2 GRIN2A CLDN14-AS1 ATP13A2 CCDC169-SOHLH2 LINC02958 RFXAP HPS6 ENSG00000203321 POM121 RP9 SLC19A2 ELOB RPS4Y1P1 ZNF395 HUS1 NRXN2 AUNIP TIMM13 PPME1 ENSG00000239539 CENPX TAMM41
E2F6 SYT14 NSUN3 CTRC MISFA POLR3D NDUFAF7 AC007834.1 AJ003147.1 EGFLAM-AS1 ENSG00000255966 TIAL1 BCR SEMA6A-AS2 AC105206.1 FRG1JP SLC35D4 SYCE1 ENSG00000253224 DSCR9 SNHG21 ENSG00000234336 POP7 UBXN6 FKTN-AS1
PALB2 HMOX1 CDKL5 NEXN ENSG00000269968 MTCH1 ASB8 DRD3 GPHN ENSG00000236514 AC012615.5 PPA1 TACO1 ANP32E SYCE3 AKIP1 RPS23P10 NTN1 RAD51AP1 MAD2L2 RBL1 RCAN2-DT ASNS H2AZ2 CPNE7
AC091212.1 ENTPD7 RBM26-AS1 PXMP4 COA1 LRP2BP ENSG00000254064 RIPK2 SETD5 GALNT7-DT ENSG00000213189 HDLBP DNAJA2 NOD1 MRM3P1 ACSF2 VMO1 ACP1 IRAK1 CIC SNTB1 IGLV3-21 CRABP2 GM2A ARMC2
CDH23 NUF2 DAGLB APOC2 DDX21 C4orf36 ENSG00000177822 ENSG00000259863 ENSG00000270411 PPP1R12B HSBP1L1 VRTN ENSG00000261606 AL031674.1 FBXO34-AS1 SRP54 GRIN1 AADAT ENSG00000250039 TMEM278 MTX2 IQCE LINC02361 USP11 IKZF4
GFI1B CRY2 ENSG00000158169 SPHK1 RNU6-950P AC009720.1 FSTL4 HOGA1 CXCR4 PRDM4 PSMC3IP APOL2 HTR6 LIN54 AC025262.1 PAQR9-AS1 STAM-DT PPP1R11 ZNF20 ENSG00000233915 KCNA4 MED28-DT MINDY1 CCDC125 TMUB2
PKD1L1 ENSG00000250362 RASSF6 ENSG00000258633 CTSA NDUFAF5 PRKAB1 SEC22A H2AC8 AL158055.1 ENSG00000258881 CHAC2 ANKRA2 OCEL1 MMP10 C1orf167-AS1 RPAP3 CSPP1 PLEK2 CYP20A1 RNU6-90P AC005562.1 AC093248.1 ENSG00000250715 RANGAP1
HNRNPD ENSG00000254706 NISCH RBMS2 C1R HTT EPG5 SLC45A4-AS1 RNU4-51P AC067751.1 HEXIM2-AS2 AATBC ENSG00000283023 RNU6-1183P DEPDC1-AS1 CAGE1 MIR6811 TNF ENSG00000229567 PPP1R1C ALDH18A1 DNAJC3-DT LIN52 ENSG00000250979 BISPR
PPP2R1B AP001062.1 AC093152.1 TENT2 LETM1 AL358781.1 MKLN1 SEMA4C DBR1 ARHGEF37 ENSG00000270604 TENT5A TGFB1I1 LINGO1-AS2 RAB11FIP3 CERKL AL161756.1 SUGT1P1 ENSG00000279865 ENSG00000273004 FOXA3 EFCAB11 DAXX ZW10 ENSG00000253852
DDX10 ZCWPW1 ERBB4 MTMR4 LZTFL1 ZNF70 B3GLCT SNHG11 LINC01210 DYNC1LI1 TRIM31 SS18 MIR5189 FAM221B LOC105376944 AC100791.2 ENSG00000266036 FTLP18 HHIP-AS1 ENSG00000275163 KIAA0319 ATP2B3 ENSG00000236136 ZBED3 MYL5
MCMBP PEX3 ZNF18 WDR77 MMP2 ARPP21 PCYT1A ADK LINC00846 ENSG00000258656 RNU6-11P PGD MIR3178 CNR1 ABT1 TPST2P1 TOMM5 ZNF865 GPR39 CDC37 KIAA0586 TEX10 FGF21 HIRIP3 ASF1A
HOXC9 TTYH3 CDC25C ART5 SGF29 C12orf43 FRMD3 CCDC33 USP22 GREB1L KMT2A HMGCS2 SYS1 PLD3 MICALL2 POM121C ZNF780B CGREF1 ENSG00000280734 MAG TCF12 C5orf22 SLC25A14 KRTDAP ENSG00000266575
PTAR1 GALNT9 ALDH1A1 ZNF441 ENSG00000226510 ENSG00000231294 DPCD ERCC3 AC048382.6 FIMP1 CPTP ENSG00000251363 RPGRIP1L BATF2 PIGBOS1 ETS2 MED12 POLE3 AC020558.1 DCBLD2 ELOVL2-AS1 ABCD4 PRR35 CDC16 ENSG00000260614
CROCC2 STRIP2 ENSG00000257725 SLC49A4 CAPS2 CDC6 GRHPR DPY19L3 LINC00870 ENSG00000228958 ENSG00000279093 ENSG00000249056 TTC23 E2F7 JAKMIP1 ENSG00000124224 NKAIN1 PALLD LOC105372969 CISD3 ELMOD3 ENSG00000232743 LINC02453 ATP6V0D1-DT ARHGEF19
CZIB-DT RNU6-993P AP000692.2 AL360268.2 PRKAR2B ZNF471 TPR EXOC3L1 CREB3L4 AC022726.2 NRG3 IGSF8 NME2 ERMARD MYH11 ENSG00000203804 NUDT9 IGSF9 ENSG00000220515 GGA3 CLYBL HMGB3P29 GRAMD2A TDRD15 CBX2
RBM27 ENSG00000278342 MIR4634 PHOSPHO2 ENSG00000251348 ZBTB48 INPP4B TUT4 MGAT4B NUDT21 YBX1 AC009961.1 PSMD2 HILPDA-AS1 ZKSCAN7 WHSC1L2P ENSG00000231072 BPGM LINC01414 WEE1 CIMAP1C PPP1CB RPS8 TXLNB AP003064.2
LYPD3 AC145423.3 TAP1 RC3H2 AP003355.2 PSTPIP2 WHRN AC068205.2 AC007283.1 CROCCP3 SAMD14 ZBTB35 LEF1-AS1 AL022329.2 AC008060.2 PFDN2 PDGFRB NUSAP1 KRT13 VILL ZFHX3-AS1 NAMPT-AS1 DNAJC5G RALGPS2 ALOX5AP
ENSG00000177418 NKX3-1 ENSG00000213391 ZNF785 ADAMTS14 ENSG00000228393 QTRT1 SNORA47 ENSG00000216813 ALAS1 NOL6 MARCHF9 SAMD4A ATRNL1 TSC22D1 QRFP MBLAC2 ARHGAP23 RNU1-38P SPMIP8 AC025280.2 FBXO31 STX1A RSPO1 TPTEP1
NUDT1 TOP3B STON1 ENTHD1 ID1 ENSG00000250030 AC134043.2 MIR548XHG YWHAG MAP3K4-AS1 SLIT3 ZNG1A MEN1 SCARNA13 KCNJ2-AS1 ZNF184 ENSG00000276210 LOC101927702 TRAF5 POLG2 ENPEP MIR3646 ENSG00000272617 MIR760 STPG2
TMEM167B MAPK10 AL358933.1 ENSG00000266865 RDM1 PPIB TUBB8P4 MRFAP1 ARHGAP45 MAP2K4P1 CHEK2P2 MIR6068 EXOSC8 MALT1 ENSG00000259251 C8orf34 SUGP1 H2BC8 PCNX2 ENSG00000236562 DNA2 ADO NIP7 TUBG1 TMED3
C10orf67 SMARCA5 CRYBA1 FSCN1 ARSG EMC4 N4BP2L1 CHD1 C12orf75 GPR137B LARP7P4 PPFIA2-AS1 VWA8-AS1 MKRN2 RBP7 ENSG00000229360 ENSG00000219891 GCA CHTF8 SPATA13 KDM4B CBX3P2 ENSG00000280193 MAPKAPK5 EFHD1
LINC01353 RNF183 LOC124900372 ENSG00000213036 SPRY2 MROH6 POLDIP2 AANAT NOCT ENSG00000254223 PIGZ MICAL3 PPDPFL AC005736.2 NUP133 ENSG00000233352 HADHB MOSPD2 CATSPERT EXOC4 AP005329.3 PINX1 DNAI7 THEM6 ENSG00000225510
HSPA5P1 ENSG00000234784 LINC02111 MIR638 PXN SLC28A2-AS1 AC005597.1 MMP24 ZNF585B LOC124900256 PTPRG-AS1 SGMS2 MORN4 AC017053.1 GNB3 ENSG00000213160 PLA2G10P1 MSC UBE2V1P5 GNE SERINC1 ENSG00000255838 TMEM14A ODF2L CHCHD2
KCNJ8 NDUFS2 ENSG00000253234 LINC00624 AC025423.1 GLTPD2 ENSG00000270332 RNFT2 ENSG00000178082 MOK KMT2D AC090193.1 AC243585.2 ASXL2 ENSG00000273345 LOC100506271 PDE3A NDUFA2 ENSG00000277878 PRSS46P STX18-AS1 ENSG00000282996 NEDD9 AL392089.1 ENSG00000256164
ADAMTS3 CHML C10orf53 AP1S1 ACO2 NECAB3 NEK2 TIE1 ENSG00000267110 DTX2 EARS2 RAI14 BBS10 SNORD54 ARHGEF7-AS2 LINC02868 DDX17 DYM PLEKHF2 SKOR2 HSPD1P12 PDSS2 PLXND1 RNU6-513P SLC39A3
LACTB2-AS1 AGPS ZNF277-AS1 ZNF273 AC010745.4 RNU6-574P BAIAP3 VAT1L LMNA OLIG1 ENSG00000259532 MORF4L1 CALML4 LINC01145 ENSG00000239941 MMP14 LINC01356 AC138466.1 TBL1X MIR4674 BMP6 ENSG00000241464 ENSG00000267676 ARMCX4 DNAJC21
EXTL1 ZBTB11 LCA5 CNIH3 NEO1 STYK1 ENSG00000254906 XKR6 ENSG00000267986 AL136985.1 NR1H3 NPTN MAPK9 ADGRG7 PON3 ENSG00000224476 ANKHD1 RAB28 SORBS3 FAM167B GOLGA2P5 AIMP2 TEAD2 UQCRH JPH3
VAV1 STK24 DUSP15 ATF1 YARS2 RSPRY1 LINC01090 AC010271.2 KLHL42 RN7SL4P AK3 THOC6 ENSG00000213981 RN7SKP76 ENSG00000271047 RNU6-7 ATG4C FANCD2 ENSG00000116957 RMND5A ENSG00000267618 PANK3 PLA2G1B HNRNPUL1 DLL4
GNAI2 ENSG00000255054 PGM3 TMEM220 NFRKB CACNA1G-AS1 ENSG00000250574 USP43 ARMC9 C15orf40 ENSG00000272657 FST ZMYM4 SSR3 IQSEC3 CPSF6 LINC00173 AC005899.8 HOXB7 LINC00575 MTTP ENSG00000244513 PRMT5 XYLT2 CRTC3
FNDC1-AS1 KBTBD4 ZFYVE28 LUARIS AC098934.4 ZNF541 ASAP3 SLC25A19 TEAD1 RN7SL473P IRAK3 MIR124-2 SLC45A2 ENSG00000235009 OR13C8 SH3TC2 ACBD4 LOC124902108 SSTR5-AS1 TUT1 ENSG00000259275 ISOC2 PRRT3 TMX2-CTNND1 IARS1
ENSG00000128692 LOC124904048 ENSG00000274655 CASP4 HYI ARPIN-AP3S2 LINC03019 RFX8 SNHG20 RBM4 AC026495.1 ENSG00000267239 ZNF516 BIN2 LINC02685 RSPH3 ENSG00000214826 EMC6 ZNF527 HEXD IL6ST IL17RA ZNF217 ARL14 C1orf216
NR2C1 ZNF697 ENSG00000279469 CYP7B1 LINC01116 CUL3 RNA5SP334 ACOT11 PDLIM5 ARPIN CTDSPL TMEM169 ENSG00000229782 HAUS4 AC011731.1 RBM3 VIRMA-DT ENSG00000234569 PKIB DUSP29 ENSG00000269533 ABHD13 POU2F1 AP003680.1 SEZ6
RGL1 DEPDC7 GID8 MIB1 NTRK1 FADS1 TUSC3 RNU6-1228P ITGA5 SELE DEPDC5 RETREG2 DAPK1 RTN4 LGI4 DOHH UBE2D1 TPI1P2 ENSG00000236229 ENSG00000224555 B4GAT1 OGFOD3 PIGB AHCY ENSG00000266955
AC004241.4 PIP5K1B FAM171A2 RNA5SP490 ENSG00000233933 UNG RAI1 FAM89A PIN1 TIPARP MMP15 ANAPC10 POLQ EID1 DHRS4L1 INTS1 TOMM7 AC103724.3 ADIG ALG11 SGIP1 DUSP13B ENSG00000270269 ENSG00000228956 AC091133.3
LRRC17 SCARF2 RNU6-45P MPHOSPH8 ZNF497 PALM ENSG00000234193 XBP1 MEX3A VGLL4 TM4SF19-AS1 ZNF331 RPL18AP5 HTT-AS NEK4 ENSG00000254680 ZIK1 PBK HOMER2 DNAAF4 MYO1B-AS1 VWA5B2 ERP44 AP003471.1 ACOT13
METTL14 PNP UQCC1 HERC6 OSTM1 GTSE1-DT MYO3B-AS1 ATAD2 ENSG00000231210 CXorf38 MRPS17 PPP1R14B NDST3 ENSG00000234076 PPP2CB MIR3198-1 PPP1R9A RNF217-AS1 ENSG00000249112 AL135818.2 TPGS2 RGS7BP WDR3 ENSG00000259115 ENSG00000264070
KRT75 ENSG00000237118 UBTD2 C22orf15 ENSG00000266013 TRIM47 FSIP2 ENSG00000254114 ZNF318 OGT ZNF503 EZH1 DLC1 RN7SL668P ENSG00000273341 ZNF713 PPP2R5D MPI ADPRHL1 PDZD7 C1orf50 ADAM10 AC005392.3 ENSG00000228816 FAM47E
ENO1 PRKCZ PTPRZ1 PANK2 RFC1 RND1 MTF2 PPP1R15B NME5 PTCH1 NIPSNAP2 OGDH PSMB8 ENSG00000259621 ENSG00000280987 HELLS TPCN2 MED29 PSMD4 SNRPA1-DT AHSA1 ENSG00000224604 ENSG00000227725 FGF8 DLG2
UBE2R2 ENSG00000251483 ENSG00000258790 AC022395.1 AL157888.1 LIN28B MARK1 CYB561D2 ENSG00000196096 C1orf105 CSDC2 FAM187A MOSPD3 ZNF277 USP42 SPAG7 KLHL26 MED8 LUZP2 USF2 USP32 ENSG00000125514 ENSG00000248626 LINC02608 ENSG00000255074
RPL36 SIRT2 WASF2 ZNF862 P4HA3 SNRNP25 TJP2 CIP2A H3C9P SOX2-OT DUSP6 TREX2 MST1 ENSG00000258734 DCHS2 GABBR1 PPP2R5A ENSG00000254762 OMA1 RYR3 DENND4A CEP162 NLGN1 CUEDC1 AC105046.1
ENSG00000278292 KLRC3 RNA5SP174 AC018558.1 DUSP19 HIPK3 EDF1 CASZ1 SYNPR NUCB1-AS1 AC091271.1 GSTCD MYRIP AC111170.2 STX10 ARL6 SYNRG BCAT1 KDELR2 C1S ENSG00000235338 RPL23AP94 TNFAIP3 ATXN1L ZNF367
RN7SL108P ELAC1 TPM1 STIM2 ENSG00000272273 TNFSF18 ENSG00000164053 ENSG00000250529 MRPS30-DT PDRG1 MICU3 EEF1B2 TXNRD1 PHIP PTDSS1 PHACTR3 ZNF576 KDR CEP170B MGAT5B ICAM4-AS1 LYN MYOM1 LPAR3 COX8A
NOS3 C12orf76 AC097641.2 ZNF518B RFC5 RAB27A TTC41P QNG1 RILP PDE4B LIG3 GNGT1 TAF4 VESTAR DUSP14 ENSG00000235102 ASPDH IGLVVII-41-1 AP001434.1 LTB4R2 THOP1 OSGIN2 AC012409.1 TMEM41B TIMM44
ENSG00000259786 ENSG00000259316 RBM33 ATP5MC2 OTX2 RNGTT DNAH9 ENSG00000279306 MIR572 MPC2 ENSG00000275645 ZNHIT1 IGSF11 RNPS1 STOX2 LIN9 ALG1L2 RNU6-1093P PKN2-AS1 TP53BP2 AC011491.3 CUL5 OVOL2 WDR24 FAM86B2
WDR37 PACSIN2 ENSG00000231381 SLPI AC022903.1 ZNF792 AC012508.1 MIR583HG AC027644.3 TP53I11 TULP2 ENSG00000248587 WDSUB1 ENSG00000273812 NAGA KCTD20 NCOR1 AC009560.1 MIR3935 PTPRB SLC3A2 TECPR2 ULBP1 NUP93-DT ENSG00000237810
AMPD1 RNF121 AIDA EIF2D RNU6-916P GMDS TMC4 ENSG00000267188 PDXK OXR1 RPIA RNU6-452P AC017104.3 ENSG00000274832 FHIP2B SNORA11F HMGB3P4 TAP2 LOC105372165 EFHC1 OGFR OSBP ENSG00000267598 RN7SL333P AL022328.1
CRISP2 RHBDL1 ENSG00000256155 PIGT HINT2 ENSG00000228125 ACAT1 EHHADH MAP1S CLTC TFAP2A FAM86C2P AC016405.2 C1orf52 ENSG00000231747 LINC01227 MIR4710 COA6 ENSG00000248334 RNF41 ARL10 DTX4 KIF20B PHPT1 HNRNPH3
SIM1 ADCY1 RAC2 ATP9B ENSG00000214045 TMEM94 ALMS1 LDHB LINC00467 ZNF446 DENND1B CCER1 KATNAL2 THPO SPTBN1 DCLK1 QPCTL RNF43 SAFB2 POLE ATP5F1E SPECC1L-ADORA2A ZNF790-AS1 ORAI2 PRDM10
TRAPPC14 MIS18A ENSG00000257818 SNAP25 MS4A8 ENSG00000262099 H2AC20 FKBP8 SELENOI SOX10 HSPBAP1 ENSG00000233328 SARAF GSTA2 AC012368.1 HAL AIP CDK5 ENSG00000235816 ENSG00000279009 RNF32-DT CYP17A1-AS1 PANO1 AC069234.4 LOC101929408
DDX28 PANK3P1 ENSG00000234509 FAF2 ENSG00000231827 HOXB-AS1 AC012508.2 VPS4B CCDC88C ENSG00000224620 PEX12 BANF1 SCX AC108102.1 SLC12A9-AS1 BEND7 DHX33 ANKIB1 RCN3 ING4 BRCA1 RAP1GDS1 ENSG00000264058 BMP2K APLF
AC100791.1 HLA-A PHOSPHO1 AC005041.3 DIXDC1 NUP210L H2BC6 HIPK1 AC080162.1 CSMD2 PARP11 PLEKHA6 NKIRAS1 LINC02281 SPINK9 AC004817.3 KCNJ10 ENSG00000270982 ENSG00000243568 RNU6-938P ENSG00000278324 MLEC APEH AP3S2 GSDMA
CCDC69 MIR4787 CNTNAP5-DT EEF1AKMT3 SUSD4 ENSG00000256969 ADM TUBB C6orf132 ENSG00000278934 FBXL7 PGM1 DYRK3-AS1 EPHB4 LTK SMIM10L2B SNORA20B ENSG00000253882 FJX1 RASGEF1B ENHO CHRDL2 PRXL2C SLC32A1 LINC00668
HSPA12A ARF5 CSNK1A1P1 PPA2 SMUG1 HMGN3 ERI1 METTL23 MSL3 RBM44 KCMF1 FAH CLK4 SNORD43 ABCA17P HCFC1-AS1 BLOC1S5 MEF2C-AS1 SLFNL1-AS1 TIMM50 ENOX2 PRKCA ENSG00000217783 ENSG00000257718 SSRP1
PKIA FTCDNL1 SOX18 CAV1 FSBP CD59 NVL ABL2 FBLN5 AL121985.1 SLC39A9 TRIM27 NPSR1 PCED1B-AS1 MTMR11 DGCR2 RESP18 ENSG00000226435 HIBADH AC009779.5 ADNP-AS1 RPL23A ENSG00000260173 SLC47A1 BMPR1A
ACP2 JUND RAB5A ENSG00000262670 LRRC3-DT TRIM14 NPBWR2 ENSG00000252850 MIIP SNAP25-AS1 NEGR1 ABCB9 TMEM145 SSH1 ARRB2 FMNL3 MANEAL BCL11B LINC01807 STC1 AC001226.1 ENSG00000267322 ATP2A1-AS1 AC006111.3 ARHGAP8
TNKS2-DT MTM1 TADA3 ARAP1 NETO2 MTA3 GEMIN8 KCNK1 ELF5 MRPS33 ZFP36L1 RNU7-193P PLK3 WDR33 BIRC3 AHCYP2 TMA7B PPFIBP2 AC096920.1 ESYT2 SERINC4 MRPS28 TNIK AL359878.1 NPFFR2
WDR41 SLC2A1 LOC101927237 IFI6 ZNF114 SHARPIN THOC3 RBM45 NR2E1 ENSG00000277966 IRX4 LINC02662 RAB11FIP5 CPOX MIEF1 FAM222A-AS1 AC137590.2 PLEKHF1 AL513122.2 ENSG00000280340 SLC25A33 ENSG00000255726 MIR335 ZNF426-DT ENSG00000242797
CIZ1 ENSG00000154874 ENSG00000259354 AIFM1 STX2 KATNIP MYORG H2BC20P KRTAP19-3 AFG2A OTOF ENSG00000220412 PLAG1P1 PAQR4 CHST1 TGS1 NR4A2 CFDP1 UQCRC1 SGSM1 DDX46 SET HLA-DQA1 ENSG00000265316 RBL2
ENSG00000243501 NOSIP DRC8 AC007570.1 ENSG00000272921 ATP2B1-AS1 MIR181B2 BUB3 AP001178.1 CHD8 ENSG00000250684 LINC01235 EIF4E2 AC111152.2 AC087463.4 DCK EBF1 ZNF672 RUSC1-AS1 ASPH ESPN KRT18P57 S100A13 EDNRB STK17B
COX5B KLHL31 AC111182.1 ENSG00000223539 STX8 SGK3 CIMIP1 MPPE1 CDC42BPG AP1B1 GLCE LRP8 RNU6-287P PPP1R2 TMED5 ENSG00000255145 PSMD5 SNORD15A ITFG1 GGPS1 KCNIP1-AS1 ENSG00000279884 AL358790.1 ENSG00000228323 C17orf75
DPF2 RASL10B TLCD5 YES1 STIMATE BUD13 PDE4D-AS1 AFG2B ENSG00000272721 AL034548.1 RPUSD4 ENSG00000227766 AC024267.6 ENSG00000269755 ENSG00000275674 LINC00662 RAP1B ALKBH2 ENSG00000232702 POLR2J4 VPS13D MUTYH PLD4 RNU7-103P CD82
GCAWKR MYH7B BICRAL AC018558.2 LOC100533679 MRPL39 NQO1 MED10 FAM111B ZC3HAV1 CNBD2 SCYL3 CPVL RAPH1 SCTR CCDC92B KGD4 AKT1 SYCE1L AC005540.1 ENSG00000280040 SCRN2 B4GALNT3 ENSG00000261608 BDKRB2
CCSAP LIFR-AS1 NOVA1-DT RPS24 SMAD7 MTCO1P20 WDR82 ENSG00000275134 ENSG00000212978 DAP STAMBP ZNF511-PRAP1 TEX53 ENSG00000235354 TMEM106A MED13 SYCN ICA1 TPM3 ZNF767P FAM86DP RPL6 AC079313.2 FGF9 ENSG00000258463
MYO1B ENSG00000228807 ENSG00000278039 PLS3 ABHD5 TSEN15 CRTC2 DRD1 EFR3A CELF3 POLE2 FBXL22 EDRF1 TENT4B ENSG00000231933 CCDC148 SLC16A14 ENSG00000214347 ENSG00000277460 LRRC71 SRSF3 MSH6 SIPA1L1 ZIC4 CKS1B
ENSG00000236527 ALG10 PGAP1 LINC01671 CALCR ABHD8 AC093503.1 GGN GNGT2 YAF2 DDX50 RPS12P6 BCAS1 ENSG00000260018 RNU6-424P NF1 ENSG00000198948 GATA2 SAP30BP-AS1 UGT8 CEPT1 ENSG00000237854 ENSG00000224157 DEPDC1 TRABD2B
TRA2B AC092119.2 LSMEM1 LOC124900637 ENSG00000233674 RABAC1 HSD17B14 STAG1 PANX3 PTK6 NRIP1 AC006547.2 CAPRIN2 NECTIN1 GARIN5A ST3GAL4 SLC4A2 ENSG00000213061 ENSG00000274397 SBNO1-AS1 DAAM1 ENSG00000237268 TMEM232 C11orf24 CBLN3
SLC36A1 OXSR1 LPP KDSR ENSG00000230866 MAD2L1 ABCB7 GLRX2 ENSG00000273677 SP140L VGLL3 RPS10P26 RMND5B ENSG00000235910 THG1L ABCA8 ENSG00000279602 OGG1 ZNF410 RNF103-CHMP3 MTND3P10 TICRR ZNF658 LINC00910 TMEM190
BTF3 SLAIN2 ATP1A1-AS1 EXOSC10 LENG9 PDGFB ABHD17B PGF USP54 OLFM1 PSMA6 ZNF778 CENPF ALKBH7 PPM1L ENSG00000224647 C22orf39 APRT MYL11 CPEB4 SPEN AC004522.3 ZNF674 TEX22 AC114488.3
SIRT1 PPM1A MRPL30 ENSG00000234323 CMC4 CELF1 MIR5684 RNY3P11 COX8CP1 PRR14 LINC01419 ENSG00000236643 LINC00323 PIM2 ENSG00000217805 SSBP4 PTMA TDH SPIRE1 ENSG00000253535 GNAT1 ENSG00000229931 POLL FBXO21 MINDY3
IL20 SCGB2A2 TNFRSF10B PAXBP1 EFS FBH1 ZER1 CTNND1 TAOK1 ENSG00000229436 NAA20 AP002360.3 ZNF516-AS1 CIBAR1-DT TPX2 SNHG5 MFHAS1 SLC60A2 MYO5C FANCM MYO15B AC021549.1 WDR55 TCAIM AC008406.3
FOXF1 AC079834.2 ENSG00000239969 ZFYVE27 NCSTN RELN LIPA DAZAP2 ENSG00000225727 ENSG00000258120 XRCC5 HSPB2-C11orf52 ENSG00000227141 ZC3H4 BCL6 LRFN3 RN7SL45P STK40 OCA2 PSMA5 LINC02248 LOC107984918 DOLPP1 ENSG00000216307 AC004597.1
USP4 ZNF81 DBX1 TIAM1 AC018553.2 RIC3-DT ENSG00000272145 ENSG00000213601 LRRN4CL AP001922.6 ENSG00000269800 SKIC2 CLPP RN7SKP123 ENSG00000273025 ENSG00000267140 TDRD6 RFX5-AS1 ZBTB7C NME3 SECTM1 ING3 KRTAP1-3 PNRC1-DT LOC100421116
SYNE4 PRKDC ZNF561-AS1 ARHGEF40 ENSG00000244573 AC093732.1 AKAIN1 SELPLG PANK1 AC006960.3 PEX16 NUP85 GET1 RHBDL2 PLCB4 EXOC2 PARK7 ENSG00000249212 PRR25 AMIGO2 SLC66A1 NT5C1B ENSG00000272911 SERPINF1 BICDL2
DNTTIP2 FAM167A EYA4 ENSG00000258101 QTGAL AC099753.1 AVPR1B FOCAD-AS1 HLA-L ENSG00000224987 TCTN3 PAX5 GPER1 ACAA2 ARL5B ENSG00000266913 SLC2A3 AC008622.2 ITGA4 AC034154.1 TIGD1 IPMK SP4 AC004672.2 PRPF40A
ENSG00000271938 TTC27 PTGES3L ACADL GRIPAP1 SMOC1 IL18R1 CCDC63 TSKU LENEP GLRB PRPF31 CLMP H1-4 NPY2R TRAF6 HK2 C1GALT1C1 LRRC8A BBS7-DT GALNTL5 OTULIN ENSG00000267360 ATP5ME PDLIM7
DZIP1 ASIC4 XKR4-AS1 E2F3 SFI1 DARS1-AS1 ENSG00000249485 ENSG00000275419 ENSG00000229186 DUSP28 NFKBIZ RAB31 AC112220.2 AC027307.1 EDAR SECISBP2L GNRHR2 TTC34 H2BC11 SRF CD68 AC067817.1 LOC729732 ENSG00000231292 TMCO1
ANGEL1 CLN3 CDKAL1 DUSP3 UNC5B-AS1 AC068792.1 LINC02872 ENSG00000260475 HSD17B12 C1QTNF1-AS1 ENSG00000255595 LBX2-AS1 AC092802.3 MAGOHB TTC16 ZNF844 AC010536.2 ENSG00000273485 DNAAF9 VGLL2 ENSG00000226864 LOC105372725 ZNF76 PTCRA TFG
KRT18P16 NRIP3 FADS2 ENSG00000283580 FOXP2 TERB1 PPP1R42 KIF5C UBE2Q2 FTO GIHCG AC106052.1 TMEM52B ILK KLHL12 ZEB1-AS1 PPCS ADCY2 ENSG00000225216 TMEM132E ABHD4 ENSG00000252839 TOMM22 GNAZ ENSG00000253959
FBLL1 ZNF611 HSCB EIF3B QTMAN MIR3158-2 AL445237.1 ENSG00000262481 USP2-AS1 SLC24A3 DYRK1B UGP2 CEP135 PRLR ENSG00000272661 HS1BP3 UPK2 POLDIP3 TRMT10C DRC1 ENSG00000259288 CCDC157 CCNL2 ENSG00000257389 ZMYM1
ENSG00000238286 AC022966.1 CEP192 SMNDC1 CA8 STON2 DNAJC3 CHAF1A TMA16 SCMH1 SPATA2 GOLT1A SERTAD2 ZNF823 CEP83-DT PIERCE2 B2M BASP1-AS1 ICE2 REEP3 ENSG00000201715 EGFLAM ENSG00000259308 WDR59 DLGAP2
MCEE RNU6-363P POU2F2 PALS1 INTS2 ENSG00000263460 MRTFA AL160291.1 CYP4F11 ENSG00000257129 RUFY4 RPS2P46 YPEL2 ENSG00000233684 ENSG00000265031 ENSG00000215184 MRPL18 RABEP2 GJA3 LINC02026 IGF2BP2-AS1 B4GALT6 ARHGEF10 DNAAF10 ADNP
HLCS-AS1 TMEM248 ITM2A ENSG00000183514 DRAM2 CASP3 ZNF408 GAREM2 GALNT1 CNKSR2 KIF3A NPAS1 YTHDC2 SDHAP2 ENSG00000269622 PYROXD1 ENSG00000255507 HTR5A SIRT3 AP001619.1 OSBPL1A MIR7-3HG ENSG00000265342 BSCL2 CEP63
SNRPG HCG27 MSRA ZNF496 RPS6KA5 PPARGC1A UGT1A4 LINC01497 ENSG00000227376 NPFF NOL3 PIAS4 CEP41 CTSB HCRT ENSG00000247570 DHX32 ENSG00000272135 TRBV6-6 LYPLAL1 MIR27B MR1 FSTL3 ATP6V1B2 FAM131A
LOC124900376 C11orf65 OASL2P SERINC2 ENSG00000250159 TRIQK FPGT DUX4L47 CLDN4 FGD5-AS1 ENSG00000225506 ENSG00000273291 MIR3912 SHISA5 ENSG00000235489 TRIM2 ZNF25 S100P MIR6815 EBF2 ENSG00000255139 TLCD4-RWDD3 AC115618.1 ENSG00000178081 AL356289.1
MAPK1IP1L MIR1260B HS3ST6 TAOK2 ENSG00000278083 ENSG00000260057 TYSND1 RPS27A PSG9 CEP350 NUDT16-DT MAST1 FBXO34 TMEM87A PAXIP1 ENSG00000246560 AC011005.4 GIT2 SHQ1 LINC03050 ENSG00000177738 C6orf118 RNU6-951P GPRASP1 CFAP418
ZFP62 COL24A1 CABYR ENSG00000231770 BATF3 LPL KCNIP1-OT1 PRKD1 SMYD2 EMG1-1 LOH12CR2 CSRP1 LOC100419912 SERPINA1 PCK1 ECI1 PLXDC1 TMEM179B MSL1 GPHRA EFEMP1 PTMAP5 AP000894.4 DHX40 VMA21
CKS2 SDK1 NBPF15 ENSG00000236394 TRGV7 EMC9 LY6G6D TMUB1 ANO4 RNF144B AC020910.5 AC009276.1 NIFK-AS1 IGF2BP2 ENSG00000224896 ABCA7 GPR6 FENDRR FOXN2 SCIN CAMK2D RNASE11 PLXNA3 STRBP ALPI
RPS20 ZNF407 MIR22HG BAG3 PLXNA2 RAET1L ENSG00000227994 TACC3 AC002401.1 ENSG00000278045 AC129492.2 ACVR1B LZIC S100A9 ALDOC ANAPC2 AC007250.1 ENPP7P2 KDM4A LOC339966 TSLIG3C LRRD1 WNT5A MIR762HG ENSG00000279701
NOVA1 LYPD1 KEAP1 CD6 TEN1 CWC25 MIR378B ZCWPW2 ENSG00000272162 RPLP1P9 POP4 DUS4L ZNF234 CNOT10 OTULINL KRT18P43 ENSG00000256248 NLE1 ZWILCH EMP3 INHBC SHROOM1 GABRB3 AL161669.3 DIS3L
ENSG00000233010 PLAGL2 PCSK5 TLN2-AS2 ENSG00000228262 AC005280.1 EPHX2 AC006504.7 HNF1A-AS1 EVA1B LINC01342 DHCR7-DT NDUFAF1 ENTPD4 ENSG00000228917 ENSG00000233836 ADGRV1 PTPRD-DT ENSG00000271180 ENSG00000223478 ZNF555 PIANP MIR5685 TXNL4A ENSG00000188223
LINC01276 ZNF354A ENSG00000233455 TMEM25 MFSD11 LPO BCL2L13 ZNF850-DT LRR1 TMEM63B ENSG00000213667 SNORA16A TANGO6 NKD2 ZNF568 ARID5A MIR5588 AHRR AC073046.1 LOC105373220 FNIP2 LINC00355 ENSG00000229048 ZNF607 PRMT2
AC034102.7 ENSG00000281548 COP1 TAC4 ZNF207 TAL1 NIPSNAP3B S100A4 FOXN4 AC084082.1 AL591222.1 DDX47 FAM86MP LHFPL1 SHISA2 ENSG00000233292 FOXD1 ENSG00000229652 RNU2-37P ENSG00000261702 AMT TTI2 THEMIS2 SLC38A2 RPL28
HID1 TM9SF2 RALB ENSG00000235189 TRIM37 LINC00385 FBF1 EHD2 CLIC6 ACTL6B NDUFB4P2 THAP1 PDCL2 MFNG MYBL2 STMND1 CATIP ARF6 ABCC4 AKR1C4 PHF21A TENM3 AL354861.3 MYO3A LOC100421386
AC007563.2 GALNT6 SMARCAL1 RO60 NPHP3-AS1 NOTUM PLEKHA5 ERG28 AF235103.1 DHRS1 DRC3 KSR1 TMEM272 RPS19BP1 ARL6IP1 NAXD-AS1 C1orf35 LUC7L2 PGLS-DT ATP6V1E2 AC090948.2 OVCA2 RNU6-41P PDE7B SMPD4P1
ENSG00000197912 CDIN1 MIR6797 RBM15 KANK2 MYO18A HYI-AS1 ZKSCAN4 ARFGAP3 ENSG00000198211 BUD31 SAXO1 MTSS1 TMEM220-AS1 PWP1 ZC3H14 MIR378D2HG SGMS1 LINC03021 PARAIL FANCG PRKAR1B AC005229.4 PYROXD2 CELF6
GMPSP1 USP39 TRMT5 LINC02815 PITPNB DNAJC18 SNX16 ANKRD39 GTF3C2 SF3B3 AC068389.2 NALF2 ENSG00000250330 C2CD2L PCSK6-AS1 METTL25B OCLN TTPA DUT-AS1 HEATR5B MPHOSPH10 ANG H2AC15 TTI1 NENF
POLR2B ATG9B HNRNPA0 PRAM1 LINC03234 SPDL1 ZNF519 ZNF438 H3P19 EXOC6B ZCCHC13 RCBTB2 SOD2 STK35 IGBP1 ENSG00000269859 NQO2-AS1 SMAP1 KCNIP4 ENSG00000242242 HMGN2 AC022784.3 ENSG00000279336 LINC02064 PTGES3P4
ZNF282 MRPL40 AL512598.1 AL121583.1 GPA33 ENSG00000259474 ENSG00000256615 CLUH UNKL VPS25 LINC01770 INTS6 APCDD1L ENSG00000283189 NLN CYP4V2 MIF4GD-DT RPL17-C18orf32 LINC00632 QRICH1 ENSG00000200304 LEMD1-AS1 ENG STAU1 GRAMD1B
SWI5 LOC105377198 LPIN3 LOC124902453 URB1 NUB1 BNC1 TMEM183A TMPRSS6 GGT1 HINT1 LINC02572 JKAMP ADGB-DT FAM76A RPL7AP48 USP3 IL2RA RNU5F-8P DEPDC4 ZNF202 COPS6 MCCC1 ENSG00000248471 FXYD6-FXYD2
CD109-AS1 NDRG3 GSTZ1 HMGN5 RNF207 ENSG00000213946 SHISAL2B MTRFR DBNL MIR1470 RYR1 NDUFS6 BLOC1S3 FZD3 BPHL IGHMBP2 ENSG00000268750 SEPTIN7 FASTKD3 IRGM DNAJC2 Z98885.3 ERGIC3 CYREN ZNF689
TLE1-DT C7orf25 SSU72 SEPHS1 ENSG00000261548 GDI2 ENSG00000271219 IMPG1 ENSG00000249494 AC007405.3 LRRTM1 PSMD10 GMPR2 LRRFIP2 FKBP1B AC127024.3 AURKBP1 RNU4-47P ENSG00000234690 SYT17 ENSG00000229435 ENSG00000279931 CENPS SNHG16 MAPK8IP3
RPL23AP15 SVIP FHAD1 AC091062.1 SREBF2 ZBED5-AS1 PTPRF SEC61A2 SMG6 IQSEC2 NSMCE4A RPS20P29 HSPA9 DIP2C TSTD3 MIR647 ZNF554 AL022724.2 ENSG00000283563 ZFPM1-AS1 ANKRD33B RPL19 SNORA21 ENSG00000265008 ENSG00000259409
C10orf143 UTP11 ENSG00000271714 RNU7-27P JAK2 LNX2 PTGES3L-AARSD1 OTUD7A ENSG00000148362 TBX20 LINC00339 ENSG00000249116 AL392172.1 HECTD2 ASAH2B ENSG00000259099 ENSG00000283234 CCL3 DMXL1 EMC10 CSRNP1 CDK5R1 LRRC59 LINC01101 CCDC32
DRAXIN ZNF280D ZNF154 ENSG00000213026 ENSG00000231764 MUC3A ENSG00000260493 ENSG00000270896 LIMK1 CCDC106 RASAL2 AL121929.1 AC013394.1 QTRT2 AP3B2 ENSG00000259304 RNU6-1069P FGF11 HMGCS1P1 ITPR3 GEM SPACA5 WDR83 COMMD3 ENSG00000213740
BANP ZFPM2 CASC2 VWA5B1 PTCD3 KCNJ3 UNC5CL GAREM1 ATP8B1 RN7SL789P ENSG00000196741 FRRS1 SMG7 RPS15 EIPR1 ZNF417 SLC35E4 ENSG00000220666 HCFC1 NBEAL2 C1orf162 VSX1 MARCHF11 LINGO1 TMEM238
MTERF3 MAFG VSTM2B ENSG00000260213 SCN9A ENSG00000278181 HBP1 ENSG00000262402 TMEM74B CEP89 ARID1A FIBIN HAUS5-DT BCL10 C2orf78 KLF11 FASTKD5 GRPEL1 PTRHD1 DHX36 SERTAD1 LRRC42 DMTN ENSG00000267422 TOX4
EEF2 ENSG00000259856 GLOD4 ROMO1 SH3PXD2A CLDN5 MMP21 HNF4A-AS1 ORAI1 CTB-30L5.1 ALDH7A1 TNFRSF1A ENSG00000274798 LOC107984851 ENSG00000260682 ENSG00000182621 SNORD101 LINC00244 ENSG00000279122 CFAP206 LDHAL6B AL451007.2 LOC101928188 AFTPH SYVN1
B3GNT6 AC131274.4 EMC1-AS1 ENSG00000228502 MAST4 INTS6-AS1 SPART CHRNB2 KIF5A AP001267.1 EFNA4 SLC6A1-AS1 FZD9 MAP4K1 GLUD2 RTBDN AP5Z1 NT5DC2 SIX2 TRIM4 AL139383.1 FLNB C11orf91 RBM43 ILF3-DT
ARHGAP6 GRM2 RASA2 COL4A4 WWC3 ENSG00000243686 FAM131B-AS2 FKTN ENSG00000137843 TUBGCP4 LRRC63 AC231533.1 RAB26 RPSAP31 RB1CC1 TTLL1 DCUN1D4 ERCC1 LANCL1 IZUMO1 AC007878.1 TSHZ2 ENSG00000270434 ENSG00000279610 RHOV
AC016027.1 ANXA9 ADCY7 HOXD10 KCTD16 ZNF597 SULF2 POGLUT1 SLC22A23 DEGS1 ABTB1 KNTC1 AC064834.1 PCYT2 ENSG00000236056 MGAT4D FAABTP FOXRED1 ADCY3 LUC7L3 MIR3126 ENSG00000275395 POP1 B4GALT5 MBTPS1
CCNJL MEGF10 ENSG00000235734 LSS ENSG00000250938 ENSG00000231245 ELMOD1 NDUFA10 HCG18 ENSG00000253228 IGLVV-66 FEM1C ADGRL1 PRKACB CCDC138 ENSG00000251273 PPP2R1A C14orf119 ZNF432 AF129075.2 AC079949.1 SLC39A4 ZNF654 LINC02454 WDR11
CD24 TEX261 DARS2 ENSG00000245156 ENSG00000235408 TSPAN4 CTDSP2 SMAP2 RCN2 GPATCH11 HACL1 FALEC AC011773.1 ENSG00000277500 CAVIN2 ENSG00000223635 CRYBB2P1 RBM10 RNU5B-1 PKN1 LOC100288001 TMEM243 ZNF333 DNAJC9-AS1 ENSG00000228432
TRIM28 BOLA2P3 ROCK1P1 RPS15AP30 GSKIP METTL22 ZNF276 RASGRF1 GLUL AC074212.1 MRPS27 MRPL42 RNF152 SUDS3 MED28 EIF3H RPL13 SLC8B1 ENSG00000232553 HECW1 ENSG00000260170 TADA1 KMT2B TMEM62 COL11A1
